Organism: Homo sapiens
Source: Harmonizome dataset GeneRIF Biological Term Annotations
Set type: biological term
Association: gene-biological term associations from literature-supported statements describing functions of genes
Measurement: association by literature curation

Genes (43):
- AANAT (aralkylamine N-acetyltransferase)
- AGTR1 (angiotensin II receptor type 1)
- AKT1 (AKT serine/threonine kinase 1)
- ASMT (acetylserotonin O-methyltransferase)
- CAT (catalase)
- CD14 (CD14 molecule)
- CDH1 (cadherin 1)
- COL1A1 (collagen type I alpha 1 chain)
- CTNNB1 (catenin beta 1)
- EGFR (epidermal growth factor receptor)
- FBN2 (fibrillin 2)
- FCGR3A (Fc gamma receptor IIIa)
- FGF7 (fibroblast growth factor 7)
- FGFR2 (fibroblast growth factor receptor 2)
- GATA6 (GATA binding protein 6)
- GHR (growth hormone receptor)
- HBEGF (heparin binding EGF like growth factor)
- HFE (homeostatic iron regulator)
- HIF1A (hypoxia inducible factor 1 subunit alpha)
- IL12RB1 (interleukin 12 receptor subunit beta 1)
- IL13 (interleukin 13)
- MAPK1 (mitogen-activated protein kinase 1)
- MAPK3 (mitogen-activated protein kinase 3)
- MARCKS (myristoylated alanine rich protein kinase C substrate)
- MCL1 (MCL1 apoptosis regulator, BCL2 family member)
- MIR370 (microRNA 370)
- MMP7 (matrix metallopeptidase 7)
- MTOR (mechanistic target of rapamycin kinase)
- MUC1 (mucin 1, cell surface associated)
- MUTYH (mutY DNA glycosylase)
- PDGFB (platelet derived growth factor subunit B)
- PIK3CA (phosphatidylinositol-4,5-bisphosphate 3-kinase catalytic subunit alpha)
- PLAU (plasminogen activator, urokinase)
- POSTN (periostin)
- PRKAR1A (protein kinase cAMP-dependent type I regulatory subunit alpha)
- PTGES (prostaglandin E synthase)
- PTGS2 (prostaglandin-endoperoxide synthase 2)
- RYR3 (ryanodine receptor 3)
- SFN (stratifin)
- SKI (SKI proto-oncogene)
- TMSB10 (thymosin beta 10)
- TRNT1 (tRNA nucleotidyl transferase 1)
- VDR (vitamin D receptor)

Gene list: cca
